# CARD11

Organism: Homo sapiens
Source: miEAA, miRTarBase mature

microRNAs (5):
hsa-miR-330-5p, hsa-miR-539-5p, hsa-miR-146b-5p, hsa-miR-155-5p, hsa-miR-218-5p
